# Pcv2 neuroblast

Organism: Drosophila melanogaster
Source: FlyBase phenotype annotations (phenotypic class, or the anatomical structure affected)

Neuroblast 2 of the central ventral protocerebrum.

Genes whose perturbation gives this phenotype (1):
- vnd (ventral nervous system defective): vnd<6> (embryonic stage 11) PMID:17038517

Identifier: FBbt:00005894
Parent terms: is a ventral central protocerebral neuroblast
